Structure: maxilla
Species: Mus musculus
Database: Alliance of Genome Resources curated wild-type expression
Identifier: EMAPA:17639
Parent terms: is a jaw bone; part of maxillary process skeleton; part of upper jaw skeleton
Child terms with annotated genes: maxilla alveolar process (1)
Aspect: anatomical structure

Genes expressed here (528):
- 1700066M21Rik: (TS23, RNA in situ) PMID:21267068
- Acsl4: (TS23, RNA in situ) PMID:21267068
- Acsl5: (TS23, RNA in situ) PMID:21267068
- Adam12: (TS23, RNA in situ) PMID:21267068
- Adam23: (TS23, RNA in situ) PMID:21267068
- Adamts1: (TS23, RNA in situ) PMID:21267068
- Adamts12 (ADAM metallopeptidase with thrombospondin type 1 motif 12): (TS23, RNA in situ) PMID:21267068
- Adamts18: (TS23, RNA in situ) PMID:21267068
- Adgra3: (TS23, RNA in situ) PMID:21267068
- Ahr: (TS23, immunohistochemistry) PMID:8589437
- Aimp1 (aminoacyl tRNA synthetase complex-interacting multifunctional protein 1): (TS25, RNA in situ) PMID:9770485; (TS23, RNA in situ) PMID:9770485
- Aldh1a2: (TS20, RNA in situ) PMID:41253813
- Alpl (alkaline phosphatase, liver/bone/kidney): (TS22, RT-PCR) PMID:25382630; (TS21, RT-PCR) PMID:25382630
- Ambn: (TS23, RNA in situ) PMID:21267068
- Amelx (amelogenin, X-linked): (TS26, immunohistochemistry) PMID:19097165; (TS24, immunohistochemistry) PMID:19097165
- Angptl2: (TS23, RNA in situ) PMID:21267068
- Ank (progressive ankylosis): (TS23, RNA in situ) PMID:12056852
- Ankrd11 (ankyrin repeat domain 11): (TS21, immunohistochemistry) PMID:33996804; (TS22, immunohistochemistry) PMID:33996804; 1 more
- Ankrd6 (ankyrin repeat domain 6): (TS23, RNA in situ) PMID:21267068
- Ano1: (TS23, RNA in situ) PMID:21267068
- Anpep: (TS23, RNA in situ) PMID:21267068
- Aqp1: (TS23, RNA in situ) PMID:21267068
- Araf: (TS22, RT-PCR) PMID:17177285; (TS20, RT-PCR) PMID:17177285; 1 more
- Arl4a: (TS23, RNA in situ) PMID:21267068
- Armcx3: (TS23, RNA in situ) PMID:21267068
- Arsb (arylsulfatase B): (TS23, RNA in situ) PMID:21267068
- Aspa: (TS23, RNA in situ) PMID:21267068
- Aspn: (TS23, RNA in situ) PMID:11152695
- Atf2: (TS22, RT-PCR) PMID:17177285; (TS20, RT-PCR) PMID:17177285; 1 more
- Atp5if1: (TS23, RNA in situ) PMID:21267068
- Atp6v0c: (TS23, RNA in situ) PMID:21267068
- Atp8b2 (ATPase, class I, type 8B, member 2): (TS23, RNA in situ) PMID:21267068
- Avpi1: (TS23, RNA in situ) PMID:21267068
- Bacc1: (TS23, RNA in situ) PMID:21267068
- Bcl11b: (TS24, immunohistochemistry) PMID:25511173; (TS22, immunohistochemistry) PMID:25511173
- Bcl2a1a: (TS23, RNA in situ) PMID:21267068
- Bcl2a1b: (TS23, RNA in situ) PMID:21267068
- Bcl2a1d: (TS23, RNA in situ) PMID:21267068
- Bglap: (TS26, RT-PCR) PMID:12434152; (TS22, RT-PCR) PMID:25382630; 1 more
- Bglap2: (TS26, RT-PCR) PMID:12434152; (TS21, RT-PCR) PMID:25382630; 1 more
- Bgn: (TS23, RNA in situ) PMID:33219434
- Bmp2: (TS21, RNA in situ) PMID:18572160
- Bmp3: (TS23, RNA in situ) PMID:21267068
- Bmp5: (TS23, RNA in situ) PMID:21267068
- Bmpr1b: (TS20, RNA in situ) PMID:7750489
- Brd2: (TS23, RNA in situ) PMID:21267068
- Bub1b: (TS23, RNA in situ) PMID:21267068
- C1galt1: (TS23, RNA in situ) PMID:21267068
- C1qtnf2: (TS23, RNA in situ) PMID:21267068
- C230057M02Rik: (TS23, RNA in situ) PMID:21267068
- C2cd2l: (TS23, RNA in situ) PMID:21267068
- Ca13: (TS23, RNA in situ) PMID:21267068
- Ca3: (TS23, RNA in situ) PMID:21267068
- Cacybp (calcyclin binding protein): (TS23, RNA in situ) PMID:21267068
- Camsap2: (TS23, RNA in situ) PMID:21267068
- Capg: (TS23, RNA in situ) PMID:21267068
- Carmil1: (TS23, RNA in situ) PMID:21267068
- Cartpt: (TS23, RNA in situ) PMID:21267068
- Cbfb: (TS26, western) PMID:12434152
- Ccdc60: (TS23, RNA in situ) PMID:21267068
- Ccdc88c: (TS23, RNA in situ) PMID:21267068
- Ccn4: (TS23, RNA in situ) PMID:15331410; (TS23, RNA in situ) PMID:21267068
- Ccnd2: (TS20, RT-PCR) PMID:17177285; (TS22, RT-PCR) PMID:17177285; 1 more
- Ccpg1: (TS23, RNA in situ) PMID:21267068
- Cd1d1: (TS23, RNA in situ) PMID:21267068
- Cd1d2: (TS23, RNA in situ) PMID:21267068
- Cd200: (TS23, RNA in situ) PMID:21267068
- Cd2ap: (TS23, RNA in situ) PMID:21267068
- Cdc42: (TS22, RT-PCR) PMID:17177285; (TS20, RT-PCR) PMID:17177285; 1 more
- Cdkn2c: (TS22, RT-PCR) PMID:17177285; (TS20, RT-PCR) PMID:17177285; 1 more
- Cds2 (CDP-diacylglycerol synthase 2): (TS25, RNA in situ) PMID:9889000
- Ceacam1: (TS23, RNA in situ) PMID:2133556; (TS26, RNA in situ) PMID:2133556
- Cercam: (TS23, RNA in situ) PMID:21267068
- Cfh: (TS23, RNA in situ) PMID:21267068
- Cgref1: (TS23, RNA in situ) PMID:21267068
- Chst15 (carbohydrate sulfotransferase 15): (TS23, RNA in situ) PMID:21267068
- Ckb: (TS23, RNA in situ) PMID:21267068
- Cldn11: (TS23, RNA in situ) PMID:21267068
- Clint1: (TS23, RNA in situ) PMID:21267068
- Clk3: (TS23, RNA in situ) PMID:21267068
- Cntn1 (contactin 1): (TS23, RNA in situ) PMID:21267068
- Col10a1: (TS22, RNA in situ) PMID:15042706
- Col19a1: (TS23, RNA in situ) PMID:21267068
- Col1a1: (TS22, RNA in situ) PMID:15042706; (TS26, RNA in situ) PMID:8204907; 7 more
- Col1a2: (TS23, immunohistochemistry) PMID:9880238; (TS22, RT-PCR) PMID:25382630; 1 more
- Col24a1: (TS23, RNA in situ) PMID:12874293; (TS23, RNA in situ) PMID:21267068; 1 more
- Col2a1: (TS22, RNA in situ) PMID:15042706
- Col4a6: (TS23, RNA in situ) PMID:21267068
- Col5a3: (TS24, immunohistochemistry) PMID:15908193
- Col8a1: (TS23, RNA in situ) PMID:21267068
- Col9a1 (collagen, type IX, alpha 1): (TS23, RNA in situ) PMID:21267068
- Copa: (TS23, RNA in situ) PMID:21267068
- Copg1 (coatomer protein complex, subunit gamma 1): (TS23, RNA in situ) PMID:21267068
- Creb3: (TS23, RNA in situ) PMID:21267068
- Creb3l1: (TS22, RNA in situ) PMID:11685542; (TS20, RNA in situ) PMID:11685542; 1 more
- Crebbp: (TS21, immunohistochemistry) PMID:11963968; (TS20, RT-PCR) PMID:17177285; 3 more
- Creld2: (TS23, RNA in situ) PMID:21267068
- Crispld1: (TS23, RNA in situ) PMID:21267068
- Csn1s2a: (TS23, RNA in situ) PMID:21267068
- Csnk1g3: (TS23, RNA in situ) PMID:21267068
- Cstb: (TS23, RNA in situ) PMID:21267068
- Cthrc1: (TS23, RNA in situ) PMID:21267068
- Cyb561a3: (TS23, RNA in situ) PMID:21267068
- Cyb5b: (TS23, RNA in situ) PMID:21267068
- Cyp20a1 (cytochrome P450, family 20, subfamily a, polypeptide 1): (TS23, RNA in situ) PMID:21267068
- Cyp3a11: (TS23, RNA in situ) PMID:21267068
- Cyp51 (cytochrome P450, family 51): (TS23, RNA in situ) PMID:21267068
- Dab1: (TS23, RNA in situ) PMID:21267068
- Dap: (TS23, RNA in situ) PMID:21267068
- Dapk2: (TS23, RNA in situ) PMID:21267068
- Dcn: (TS23, RNA in situ) PMID:33219434
- Ddr2: (TS23, RNA in situ) PMID:21267068
- Dkk1: (TS22, RNA in situ) PMID:21531785; (TS23, RNA in situ) PMID:21267068
- Dlg2: (TS23, RNA in situ) PMID:21267068
- Dlk1: (TS22, immunohistochemistry) PMID:20023171
- Dll1: (TS21, knock-in reporter) PMID:10473134
- Dlx3 (distal-less homeobox 3): (TS23, RNA in situ) PMID:21267068
- Dlx5: (TS20, RNA in situ) PMID:41253813; (TS21, RNA in situ) PMID:41253813
- Dmp1: (TS26, immunohistochemistry) PMID:25978185; (TS20, immunohistochemistry) PMID:25978185; 2 more
- Dync2i1: (TS23, RNA in situ) PMID:21267068
- E030007A22Rik: (TS23, RNA in situ) PMID:21267068
- E2f1: (TS21, RT-PCR) PMID:17177285; (TS20, RT-PCR) PMID:17177285; 1 more
- Ebp (EBP cholestenol delta-isomerase): (TS23, RNA in situ) PMID:21267068
- Eeig1: (TS23, RNA in situ) PMID:21267068
- Egfr: (TS23, RNA in situ) PMID:21267068
- Eif3h: (TS24, immunohistochemistry) PMID:38200098
- Elf4: (TS23, RNA in situ) PMID:21267068
- Emp3: (TS23, RNA in situ) PMID:21267068
- Entpd3: (TS23, RNA in situ) PMID:21267068
- Ep300: (TS21, immunohistochemistry) PMID:11963968; (TS20, immunohistochemistry) PMID:11963968
- Epb41l1: (TS23, RNA in situ) PMID:21267068
- Epb41l2: (TS23, RNA in situ) PMID:21267068
- Epdr1: (TS23, RNA in situ) PMID:21267068
- Epha3: (TS22, RNA in situ) PMID:25073978; (TS21, RNA in situ) PMID:25073978
- Epha4: (TS21, RNA in situ) PMID:25073978; (TS21, RNA in situ) PMID:7609620
- Epha7 (Eph receptor A7): (TS21, RNA in situ) PMID:25073978; (TS22, RNA in situ) PMID:25073978
- Ephb3: (TS21, RNA in situ) PMID:8947026
- Eprs1 (glutamyl-prolyl-tRNA synthetase 1): (TS23, RNA in situ) PMID:21267068
- Erbb2: (TS23, immunohistochemistry) PMID:42060361; (TS21, immunohistochemistry) PMID:42060361
- Erlec1: (TS23, RNA in situ) PMID:21267068
- Esr1: (TS23, immunohistochemistry) PMID:18513276; (TS24, immunohistochemistry) PMID:18513276; 2 more
- Esrra: (TS23, RNA in situ) PMID:9178750
- Evc2: (TS23, knock-in reporter) PMID:27164562
- Faap100: (TS23, RNA in situ) PMID:21267068
- Fam110d: (TS23, RNA in situ) PMID:21267068
- Fam111a: (TS23, RNA in situ) PMID:21267068
- Fam167a: (TS23, RNA in situ) PMID:21267068
- Fam180a: (TS23, RNA in situ) PMID:21267068
- Fam81a: (TS23, RNA in situ) PMID:21267068
- Fasn: (TS23, RNA in situ) PMID:21267068
- Fat1: (TS23, RNA in situ) PMID:21267068
- Fat3: (TS23, RNA in situ) PMID:21267068
- Fbln5: (TS23, RNA in situ) PMID:21267068
- Fbxo4 (F-box protein 4): (TS23, RNA in situ) PMID:21267068
- Fdps: (TS23, RNA in situ) PMID:21267068
- Fetub: (TS23, RNA in situ) PMID:21267068
- Fgf17: (TS23, RNA in situ) PMID:10381577
- Fgfr2: (TS22, RNA in situ) PMID:1667382; (TS20, RNA in situ) PMID:1667382; 1 more
- Fkbp11: (TS23, RNA in situ) PMID:21267068
- Fkbp9: (TS23, RNA in situ) PMID:21267068
- Flnb: (TS23, RNA in situ) PMID:21267068
- Flrt3: (TS23, RNA in situ) PMID:21267068
- Fos: (TS23, RNA in situ) PMID:21267068; (TS24, RNA in situ) PMID:7700631
- Fosl2: (TS24, RNA in situ) PMID:7700631; (TS23, RNA in situ) PMID:21267068
- Foxf1: (TS20, immunohistochemistry) PMID:27180663; (TS20, RNA in situ) PMID:27166834; 1 more
- Foxf2: (TS21, immunohistochemistry) PMID:27180663; (TS20, immunohistochemistry) PMID:27180663
- Foxj1: (TS22, western) PMID:18723525
- Foxn2: (TS23, RNA in situ) PMID:21267068
- Fras1: (TS23, RNA in situ) PMID:21267068
- Frzb: (TS23, RNA in situ) PMID:21267068
- Gale: (TS23, RNA in situ) PMID:21267068
- Galnt1: (TS22, RNA in situ) PMID:11278534; (TS23, RNA in situ) PMID:21267068
- Galnt10: (TS22, RNA in situ) PMID:11278534
- Galnt5: (TS23, RNA in situ) PMID:21267068
- Get1: (TS23, RNA in situ) PMID:21267068
- Gfra2: (TS23, RNA in situ) PMID:21267068
- Gfy: (TS23, RNA in situ) PMID:21267068
- Glg1: (TS22, immunohistochemistry) PMID:20023171
- Gli1: (TS23, RNA in situ) PMID:21267068; (TS22, RNA in situ) PMID:22178118
- Gli2 (GLI-Kruppel family member GLI2): (TS22, RNA in situ) PMID:9655803; (TS22, RNA in situ) PMID:22178118
- Gli3: (TS22, RNA in situ) PMID:22178118
- Gm4755: (TS23, RNA in situ) PMID:21267068
- Gnl3 (guanine nucleotide binding protein nucleolar 3): (TS23, RNA in situ) PMID:21267068
- Golga2: (TS23, RNA in situ) PMID:21267068
- Gpc1: (TS23, RNA in situ) PMID:21267068
- Gpc4: (TS23, RNA in situ) PMID:21267068
- Gpr137b: (TS23, RNA in situ) PMID:21267068
- Gpr153: (TS23, RNA in situ) PMID:21267068
- Grm4: (TS23, RNA in situ) PMID:21267068
- Grpel1 (GrpE-like 1, mitochondrial): (TS23, RNA in situ) PMID:21267068
- Gxylt2: (TS23, RNA in situ) PMID:21267068
- Hck: (TS23, RNA in situ) PMID:21267068
- Herc1: (TS23, RNA in situ) PMID:21267068
- Herpud1: (TS23, RNA in situ) PMID:21267068
- Hexa (hexosaminidase A): (TS23, RNA in situ) PMID:21267068
- Hey1: (TS23, RNA in situ) PMID:21267068
- Hhip: (TS23, RNA in situ) PMID:21267068
- Hic1: (TS21, knock-in reporter) PMID:21309068; (TS22, knock-in reporter) PMID:21309068
- Hmga2: (TS20, RNA in situ) PMID:9824208
- Hoxc5: (TS22, immunohistochemistry) PMID:26718736
- Hs3st3a1: (TS23, RNA in situ) PMID:21267068
- Hspb1: (TS20, RT-PCR) PMID:17177285; (TS21, RT-PCR) PMID:17177285; 1 more
- Ibsp: (TS23, RNA in situ) PMID:21267068
- Id1: (TS22, RT-PCR) PMID:19349107; (TS20, RNA in situ) PMID:1426618; 1 more
- Id2: (TS21, RT-PCR) PMID:19349107; (TS22, RT-PCR) PMID:19349107
- Id3: (TS21, RT-PCR) PMID:19349107; (TS22, RT-PCR) PMID:19349107
- Id4 (inhibitor of DNA binding 4): (TS21, RT-PCR) PMID:19349107; (TS22, RT-PCR) PMID:19349107
- Ide: (TS23, RNA in situ) PMID:21267068
- Idi1 (isopentenyl-diphosphate delta isomerase): (TS23, RNA in situ) PMID:21267068
- Ihh: (TS23, RNA in situ) PMID:21267068
- Iho1: (TS23, RNA in situ) PMID:21267068
- Ikbip: (TS23, RNA in situ) PMID:21267068
- Il12rb1: (TS23, RNA in situ) PMID:21267068
- Inpp5a: (TS23, RNA in situ) PMID:21267068
- Inpp5d: (TS23, RNA in situ) PMID:21267068
- Insig1: (TS23, RNA in situ) PMID:21267068
- Insig2: (TS23, RNA in situ) PMID:21267068
- Ism1: (TS23, RNA in situ) PMID:21267068
- Itga10: (TS23, RNA in situ) PMID:21267068
- Itga11: (TS23, RNA in situ) PMID:21267068
- Itgav: (TS23, RNA in situ) PMID:21267068
- Itgb1: (TS23, RNA in situ) PMID:21267068
- Ivns1abp: (TS23, RNA in situ) PMID:21267068
- Jak2: (TS23, RNA in situ) PMID:21267068
- Jdp2: (TS23, RNA in situ) PMID:21267068
- Kank1: (TS23, RNA in situ) PMID:21267068
- Kank3: (TS23, RNA in situ) PMID:21267068
- Katnb1: (TS23, RNA in situ) PMID:21267068
- Kazald1 (Kazal-type serine peptidase inhibitor domain 1): (TS25, RNA in situ) PMID:15261838; (TS24, RNA in situ) PMID:15261838
- Kcnj15: (TS25, RNA in situ) PMID:10906485; (TS23, RNA in situ) PMID:21267068
- Kcnj2: (TS23, RNA in situ) PMID:21267068
- Kctd10 (potassium channel tetramerisation domain containing 10): (TS23, RNA in situ) PMID:21267068
- Kdelr3: (TS23, RNA in situ) PMID:21267068
- Kif1c: (TS23, RNA in situ) PMID:21267068
- Kif4: (TS21, RNA in situ) PMID:31616463; (TS22, RNA in situ) PMID:31616463
- Kirrel1: (TS23, RNA in situ) PMID:21267068
- Klf2: (TS23, RNA in situ) PMID:21267068
- Klf4: (TS23, RNA in situ) PMID:21267068
- Kras: (TS22, RT-PCR) PMID:17177285; (TS21, RT-PCR) PMID:17177285; 1 more
- Krt27 (keratin 27): (TS23, RNA in situ) PMID:21267068
- Krt32: (TS23, RNA in situ) PMID:21267068
- Lamp1: (TS23, RNA in situ) PMID:21267068
- Ldlr: (TS23, RNA in situ) PMID:21267068
- Lepr: (TS23, RNA in situ) PMID:21267068
- Lgi2: (TS23, RNA in situ) PMID:21267068
- Lgmn: (TS23, RNA in situ) PMID:21267068
- Lifr: (TS23, RNA in situ) PMID:21267068
- Lipi: (TS23, RNA in situ) PMID:21267068
- Loxl4: (TS23, RNA in situ) PMID:21267068
- Lpar3: (TS23, RNA in situ) PMID:21267068
- Lrrfip2: (TS23, RNA in situ) PMID:21267068
- Lrrtm3: (TS23, RNA in situ) PMID:21267068
- Ltbp3: (TS21, RNA in situ) PMID:7730318; (TS24, RNA in situ) PMID:7730318
- Ltbr: (TS23, RNA in situ) PMID:21267068
- Lyar: (TS23, RNA in situ) PMID:21267068
- Lyzl4: (TS23, RNA in situ) PMID:21267068
- Mab21l1: (TS22, RNA in situ) PMID:10349626
- Maf: (TS23, RNA in situ) PMID:21267068
- Mageh1: (TS23, RNA in situ) PMID:21267068
- Map2k2: (TS21, RT-PCR) PMID:17177285; (TS20, RT-PCR) PMID:17177285; 1 more
- Map3k1: (TS22, RT-PCR) PMID:17177285; (TS23, knock-in reporter) PMID:12941696; 2 more
- Map3k5: (TS21, RT-PCR) PMID:17177285; (TS20, RT-PCR) PMID:17177285; 1 more
- Mapk1: (TS22, western) PMID:17177285; (TS20, western) PMID:17177285; 1 more
- Mapk13: (TS21, RT-PCR) PMID:17177285; (TS20, RT-PCR) PMID:17177285; 1 more
- Mapk14: (TS22, western) PMID:17177285; (TS21, western) PMID:17177285; 1 more
- Mapk3 (mitogen-activated protein kinase 3): (TS20, western) PMID:17177285; (TS22, western) PMID:17177285; 1 more
- Mapk8: (TS22, western) PMID:17177285; (TS21, western) PMID:17177285; 1 more
- Mapk9: (TS22, western) PMID:17177285; (TS20, western) PMID:17177285; 1 more
- Max: (TS20, RT-PCR) PMID:17177285; (TS21, RT-PCR) PMID:17177285; 1 more
- Mbnl1: (TS24, RNA in situ) PMID:12915312
- Mbnl2: (TS24, RNA in situ) PMID:12915312
- Mdk: (TS22, immunohistochemistry) PMID:7867507; (TS21, RNA in situ) PMID:7698992
- Mef2c: (TS23, RNA in situ) PMID:21267068
- Meis2 (Meis homeobox 2): (TS21, RNA in situ) PMID:41253813; (TS21, RNA in situ) PMID:9337137; 1 more
- Melk: (TS23, RNA in situ) PMID:21267068
- Memo1: (TS23, knock-in reporter) PMID:26746790
- Mepe: (TS24, immunohistochemistry) PMID:26428891
- Metrnl: (TS23, RNA in situ) PMID:21267068
- Mir106a: (TS23, RT-PCR) PMID:28662367
- Mir128-2: (TS20, RNA in situ) PMID:27471470
- Mir130a: (TS20, RNA in situ) PMID:27471470
- Mir130b (microRNA 130b): (TS20, RNA in situ) PMID:27471470
- Mir133b: (TS20, RNA in situ) PMID:27471470
- Mir17: (TS23, RT-PCR) PMID:28662367
- Mir18: (TS23, RT-PCR) PMID:28662367
- Mir19a: (TS23, RT-PCR) PMID:28662367
- Mir19b-1: (TS23, RT-PCR) PMID:28662367
- Mir206: (TS20, RNA in situ) PMID:27471470
- Mir20a (microRNA 20a): (TS23, RT-PCR) PMID:28662367
- Mir23b: (TS20, RNA in situ) PMID:27471470
- Mir339: (TS23, RNA in situ) PMID:21267068
- Mir411: (TS20, RNA in situ) PMID:27471470
- Mir412 (microRNA 412): (TS23, RNA in situ) PMID:21267068
- Mir670: (TS23, RNA in situ) PMID:21267068
- Mir686: (TS23, RNA in situ) PMID:21267068
- Mir92-1: (TS23, RT-PCR) PMID:28662367
- Mlec: (TS23, RNA in situ) PMID:21267068
- Mlxip: (TS23, RNA in situ) PMID:21267068
- Mmp13: (TS22, RNA in situ) PMID:7669731; (TS24, RNA in situ) PMID:7669731
- Mmp14: (TS23, immunohistochemistry) PMID:8743942
- Mmp9: (TS22, RNA in situ) PMID:8132709; (TS23, RNA in situ) PMID:21267068
- Mrc2: (TS23, RNA in situ) PMID:21267068
- Mrpl17: (TS23, RNA in situ) PMID:21267068
- Mrpl20: (TS23, RNA in situ) PMID:21267068
- Mrpl54: (TS23, RNA in situ) PMID:21267068
- Msrb3: (TS23, RNA in situ) PMID:21267068
- Msx1: (TS21, northern) PMID:9870533; (TS22, RNA in situ) PMID:1680043; 5 more
- Mvp: (TS23, RNA in situ) PMID:21267068
- Mxd4: (TS23, RNA in situ) PMID:21267068
- Mxra8: (TS23, RNA in situ) PMID:21267068
- Mybbp1a: (TS23, RNA in situ) PMID:21267068
- Myc: (TS23, RNA in situ) PMID:21267068
- Mycn: (TS21, RNA in situ) PMID:1459449
- Myo1d: (TS23, RNA in situ) PMID:21267068
- Naga: (TS23, RNA in situ) PMID:21267068
- Natd1: (TS23, RNA in situ) PMID:21267068
- Ncf1 (neutrophil cytosolic factor 1): (TS23, RNA in situ) PMID:21267068
- Ndel1: (TS23, RNA in situ) PMID:21267068
- Ndfip1: (TS23, RNA in situ) PMID:21267068
- Ndufa9: (TS23, RNA in situ) PMID:21267068
- Ndufs1: (TS23, RNA in situ) PMID:21267068
- Nefl: (TS23, RNA in situ) PMID:21267068
- Neo1: (TS23, RNA in situ) PMID:21267068; (TS22, immunohistochemistry) PMID:16552762; 1 more
- Nfatc4: (TS20, RT-PCR) PMID:17177285; (TS21, RT-PCR) PMID:17177285; 1 more
- Nfkbia: (TS23, RNA in situ) PMID:21267068
- Nnat: (TS23, RNA in situ) PMID:7556909
- Npnt: (TS23, RNA in situ) PMID:21267068
- Nsd2: (TS20, immunohistochemistry) PMID:25677622; (TS23, immunohistochemistry) PMID:25677622; 2 more
- Nt5dc2: (TS23, RNA in situ) PMID:21267068
- Nuak1: (TS23, RNA in situ) PMID:21267068
- Ocstamp: (TS23, RNA in situ) PMID:21267068
- P3h1: (TS23, RNA in situ) PMID:21267068
- P3h4: (TS23, RNA in situ) PMID:21267068
- P4ha3: (TS23, RNA in situ) PMID:21267068
- Pabpc6: (TS23, RNA in situ) PMID:21267068
- Pak1: (TS21, RT-PCR) PMID:17177285; (TS22, RT-PCR) PMID:17177285; 2 more
- Pald1: (TS23, RNA in situ) PMID:21267068
- Pam: (TS23, RNA in situ) PMID:21267068
- Panx3: (TS23, RNA in situ) PMID:21267068
- Parvb: (TS23, RNA in situ) PMID:21267068
- Pax3: (TS20, RNA in situ) PMID:2022185; (TS21, RNA in situ) PMID:2022185
- Pbk: (TS23, RNA in situ) PMID:21267068
- Pcdh10: (TS23, RNA in situ) PMID:21267068
- Pcna: (TS22, immunohistochemistry) PMID:26718736
- Pcp4: (TS23, RNA in situ) PMID:21267068
- Pcsk6: (TS23, RNA in situ) PMID:21267068
- Pdia5: (TS23, RNA in situ) PMID:21267068
- Pdxk: (TS23, RNA in situ) PMID:21267068
- Pex12: (TS23, RNA in situ) PMID:21267068
- Pgd: (TS23, RNA in situ) PMID:21267068
- Pglyrp1: (TS23, RNA in situ) PMID:21267068
- Phospho1: (TS23, RNA in situ) PMID:21267068
- Plcd1: (TS23, RNA in situ) PMID:21267068
- Plekha3: (TS23, RNA in situ) PMID:21267068
- Plk2: (TS23, RNA in situ) PMID:21267068
- Podn: (TS23, RNA in situ) PMID:21267068
- Pomt2: (TS23, RNA in situ) PMID:21267068
- Pou3f3: (TS23, RNA in situ) PMID:21267068
- Ppa1: (TS23, RNA in situ) PMID:21267068
- Ppfibp2: (TS23, RNA in situ) PMID:21267068
- Ppm1g: (TS20, knock-in reporter) PMID:23723158
- Ppp1r3b: (TS23, RNA in situ) PMID:21267068
- Prcp (prolylcarboxypeptidase (angiotensinase C)): (TS23, RNA in situ) PMID:21267068
- Prdx6: (TS23, RNA in situ) PMID:21267068
- Prex1: (TS23, RNA in situ) PMID:21267068
- Prg4: (TS23, RNA in situ) PMID:21267068
- Prr27: (TS23, RNA in situ) PMID:21267068
- Prr5l: (TS23, RNA in situ) PMID:21267068
- Prrx1: (TS20, RNA in situ) PMID:1383943
- Prrx2: (TS23, RNA in situ) PMID:21267068; (TS22, RNA in situ) PMID:1680375
- Psme4: (TS23, RNA in situ) PMID:21267068
- Ptch1: (TS23, RNA in situ) PMID:21267068
- Ptch2: (TS22, RNA in situ) PMID:34979374
- Ptgis: (TS23, RNA in situ) PMID:21267068
- Pth1r: (TS23, RNA in situ) PMID:21267068
- Ptn: (TS22, immunohistochemistry) PMID:7867507
- Ptprv: (TS24, knock-in reporter) PMID:15042706; (TS23, RNA in situ) PMID:21267068; 2 more
- Pus3: (TS23, RNA in situ) PMID:21267068
- Pycr1 (pyrroline-5-carboxylate reductase 1): (TS23, RNA in situ) PMID:21267068
- Qki: (TS23, RNA in situ) PMID:21267068
- Qprt: (TS23, RNA in situ) PMID:21267068
- Qsox1 (quiescin Q6 sulfhydryl oxidase 1): (TS23, RNA in situ) PMID:21267068
- Rab21: (TS23, RNA in situ) PMID:21267068
- Rab27b (RAB27B, member RAS oncogene family): (TS23, RNA in situ) PMID:21267068
- Rab4b: (TS23, RNA in situ) PMID:21267068
- Rac2: (TS21, RT-PCR) PMID:17177285; (TS22, RT-PCR) PMID:17177285; 1 more
- Rai14: (TS23, RNA in situ) PMID:21267068
- Rap1gap: (TS23, RNA in situ) PMID:21267068
- Rarg: (TS23, RNA in situ) PMID:21267068
- Rasa3: (TS23, RNA in situ) PMID:21267068
- Rb1: (TS22, RT-PCR) PMID:17177285; (TS20, RT-PCR) PMID:17177285; 1 more
- Rbbp6: (TS24, immunohistochemistry) PMID:38200098
- Rcor2: (TS23, RNA in situ) PMID:21267068; (TS24, RNA in situ) PMID:11578870
- Rdh10: (TS22, RNA in situ) PMID:17849458
- Rgcc: (TS23, RNA in situ) PMID:21267068
- Rhbdl2: (TS23, RNA in situ) PMID:21267068
- Ribc2: (TS23, RNA in situ) PMID:21267068
- Rnmt: (TS23, RNA in situ) PMID:21267068
- Runx1: (TS21, RNA in situ) PMID:14516670; (TS23, RNA in situ) PMID:21267068
- Runx2: (TS22, immunohistochemistry) PMID:25511173; (TS22, immunohistochemistry) PMID:33996804; 14 more
- Runx3: (TS23, RNA in situ) PMID:21267068
- S1pr1: (TS24, RNA in situ) PMID:9226368
- Satb2: (TS24, immunohistochemistry) PMID:25511173; (TS23, RNA in situ) PMID:21267068
- Sbf1: (TS23, RNA in situ) PMID:21267068
- Scara3: (TS23, RNA in situ) PMID:21267068
- Scd3: (TS23, RNA in situ) PMID:21267068
- Sebox: (TS23, RNA in situ) PMID:21267068
- Sec13: (TS23, RNA in situ) PMID:21267068
- Sec23a: (TS23, RNA in situ) PMID:21267068
- Sec61a1: (TS23, RNA in situ) PMID:21267068
- Selenos: (TS23, RNA in situ) PMID:21267068
- Sema3d: (TS23, RNA in situ) PMID:21267068
- Sema6a: (TS23, RNA in situ) PMID:21267068
- Serinc3: (TS23, RNA in situ) PMID:21267068
- Serpine2: (TS23, RNA in situ) PMID:21267068
- Serpinh1: (TS23, immunohistochemistry) PMID:9880238
- Sfn: (TS20, RT-PCR) PMID:17177285; (TS22, RT-PCR) PMID:17177285; 1 more
- Sgcd: (TS23, RNA in situ) PMID:21267068
- Sh3pxd2b: (TS23, RNA in situ) PMID:21267068
- Shh: (TS21, RNA in situ) PMID:18572160
- Shisa7: (TS23, RNA in situ) PMID:21267068
- Skil: (TS22, RNA in situ) PMID:8834472
- Slc1a5: (TS23, RNA in situ) PMID:21267068
- Slc26a7 (solute carrier family 26, member 7): (TS23, RNA in situ) PMID:21267068
- Slc2a13: (TS23, RNA in situ) PMID:21267068
- Slc30a5: (TS23, RNA in situ) PMID:21267068
- Slc34a1: (TS23, RNA in situ) PMID:21267068
- Slc35b1 (solute carrier family 35, member B1): (TS23, RNA in situ) PMID:21267068
- Slc35b2: (TS23, RNA in situ) PMID:21267068
- Slc35e1: (TS23, RNA in situ) PMID:21267068
- Slc35g2: (TS23, RNA in situ) PMID:21267068
- Slc36a1: (TS23, RNA in situ) PMID:21267068
- Slc39a14: (TS23, RNA in situ) PMID:21267068
- Slc44a1: (TS23, RNA in situ) PMID:21267068
- Slc68a1: (TS23, RNA in situ) PMID:21267068
- Slc7a2: (TS23, RNA in situ) PMID:21267068
- Slc8a3: (TS23, RNA in situ) PMID:21267068
- Slc9a2: (TS23, RNA in situ) PMID:21267068
- Slc9b2: (TS23, RNA in situ) PMID:21267068
- Smad3: (TS22, immunohistochemistry) PMID:12815624
- Smad4: (TS21, RT-PCR) PMID:17177285; (TS20, RT-PCR) PMID:17177285; 1 more
- Smad9: (TS24, knock-in reporter) PMID:16765933
- Smim14: (TS23, RNA in situ) PMID:21267068
- Smoc2: (TS22, RNA in situ) PMID:22152679
- Smpd3: (TS23, RNA in situ) PMID:21267068
- Snx5: (TS23, RNA in situ) PMID:21267068
- Sod1: (TS20, RNA in situ) PMID:17786570
- Sod2: (TS23, RNA in situ) PMID:21267068
- Sost: (TS23, RNA in situ) PMID:14633986; (TS27, immunohistochemistry) PMID:33996804
- Sox12: (TS22, RNA in situ) PMID:27241892
- Sox5: (TS20, RNA in situ) PMID:27241892
- Sox6: (TS20, RNA in situ) PMID:27241892; (TS21, RNA in situ) PMID:27241892; 1 more
- Sox9: (TS26, RNA in situ) PMID:9119111; (TS20, RNA in situ) PMID:27241892
- Sp7: (TS27, immunohistochemistry) PMID:33996804; (TS21, RNA in situ) PMID:41253813; 4 more
- Spcs1: (TS23, RNA in situ) PMID:21267068
- Spns2: (TS23, RNA in situ) PMID:21267068
- Spon1: (TS23, RNA in situ) PMID:21267068
- Spp1: (TS24, RNA in situ) PMID:11685542
- Sppl2a: (TS23, RNA in situ) PMID:21267068
- Srprb (signal recognition particle receptor, B subunit): (TS23, RNA in situ) PMID:21267068
- Srpx2: (TS23, RNA in situ) PMID:21267068
- Srsf1: (TS24, immunohistochemistry) PMID:38200098
- Ssr1: (TS23, RNA in situ) PMID:21267068
- St6galnac6: (TS23, RNA in situ) PMID:21267068
- Stc1: (TS21, immunohistochemistry) PMID:10810309
- Steap3: (TS23, RNA in situ) PMID:21267068
- Stim1: (TS23, RNA in situ) PMID:21267068
- Stt3a: (TS23, RNA in situ) PMID:21267068
- Suclg2: (TS23, RNA in situ) PMID:21267068
- Sufu: (TS20, RNA in situ) PMID:11557033
- Sugp2: (TS23, RNA in situ) PMID:21267068
- Sult2a1: (TS20, RNA in situ) PMID:30452639; (TS22, RNA in situ) PMID:30452639
- Sybu: (TS23, RNA in situ) PMID:21267068
- Tal1: (TS22, immunohistochemistry) PMID:8118024
- Tanc1: (TS23, RNA in situ) PMID:21267068
- Tank: (TS23, RNA in situ) PMID:21267068
- Tcf25: (TS23, RNA in situ) PMID:21267068
- Tcf7: (TS22, RNA in situ) PMID:8223271
- Tent5a: (TS23, RNA in situ) PMID:21267068
- Tgfb1: (TS23, RT-PCR) PMID:28662367; (TS25, immunohistochemistry) PMID:1955457; 5 more
- Tgfb2: (TS23, RNA in situ) PMID:1723948
- Tgfb3: (TS22, RNA in situ) PMID:2401212; (TS23, RT-PCR) PMID:28662367; 2 more
- Tgfbr1 (transforming growth factor, beta receptor I): (TS21, immunohistochemistry) PMID:7641785; (TS23, RT-PCR) PMID:28662367
- Tgfbr2 (transforming growth factor, beta receptor II): (TS23, RT-PCR) PMID:28662367; (TS22, immunohistochemistry) PMID:7641785; 2 more
- Thbd: (TS23, RNA in situ) PMID:21267068
- Thbs2: (TS22, immunohistochemistry) PMID:10669089
- Timm50: (TS23, RNA in situ) PMID:21267068
- Timp1: (TS24, RNA in situ) PMID:7693055; (TS25, RNA in situ) PMID:2120112
- Tm4sf20: (TS23, RNA in situ) PMID:21267068
- Tmco1: (TS23, RNA in situ) PMID:21267068
- Tmem119: (TS23, RNA in situ) PMID:21267068
- Tmem132d: (TS23, RNA in situ) PMID:21267068
- Tmem26: (TS21, RNA in situ) PMID:21980401
- Tmem59 (transmembrane protein 59): (TS23, RNA in situ) PMID:21267068
- Tmem63b: (TS23, RNA in situ) PMID:21267068
- Tmem97 (transmembrane protein 97): (TS23, RNA in situ) PMID:21267068
- Tmf1: (TS23, RNA in situ) PMID:21267068
- Tmod3: (TS23, RNA in situ) PMID:21267068
- Tmtc2: (TS23, RNA in situ) PMID:21267068
- Tnc: (TS23, RNA in situ) PMID:21267068; (TS23, RNA in situ) PMID:33219434
- Tnfrsf11b: (TS23, RNA in situ) PMID:9108485
- Tnfrsf19: (TS23, RNA in situ) PMID:21267068
- Tns3 (tensin 3): (TS23, RNA in situ) PMID:21267068
- Traf1: (TS23, RNA in situ) PMID:21267068
- Trim62: (TS23, RNA in situ) PMID:21267068
- Trnp1: (TS23, RNA in situ) PMID:21267068
- Trps1: (TS24, RNA in situ) PMID:18054290; (TS22, RNA in situ) PMID:18713754; 4 more
- Trpv4: (TS23, RNA in situ) PMID:21267068
- Tspan11: (TS23, RNA in situ) PMID:21267068
- Tspan6: (TS23, RNA in situ) PMID:21267068
- Txnrd1: (TS23, RNA in situ) PMID:21267068
- Uchl4: (TS23, RNA in situ) PMID:21267068
- Vav2: (TS23, RNA in situ) PMID:21267068
- Vdr: (TS27, RNA in situ) PMID:42261672; (TS24, RNA in situ) PMID:42261672; 2 more
- Vgll2: (TS24, RNA in situ) PMID:12376544
- Vldlr: (TS23, RNA in situ) PMID:21267068
- Vstm2a: (TS23, RNA in situ) PMID:21267068
- Vwce: (TS23, RNA in situ) PMID:21267068
- Wfs1: (TS23, RNA in situ) PMID:21267068
- Wnt2 (WNT family member 2): (TS23, RNA in situ) PMID:21267068; (TS21, RNA in situ) PMID:19598129
- Wwp2: (TS23, RNA in situ) PMID:21267068
- Zbtb1: (TS23, RNA in situ) PMID:21267068
- Zbtb7c (zinc finger and BTB domain containing 7C): (TS23, RNA in situ) PMID:21267068
- Zfp354c: (TS24, immunohistochemistry) PMID:12070276
- Zfp422: (TS21, immunohistochemistry) PMID:12952191
- Zfp469: (TS23, RNA in situ) PMID:21267068
- Zfp503: (TS20, RNA in situ) PMID:18351672
- Zswim6: (TS23, RNA in situ) PMID:21267068
